GO0030325 adrenal gland development
Mus musculus, miEAA, miRWalk GO mature

microRNAs (26):
mmu-let-7b-5p, mmu-miR-101a-3p, mmu-miR-103-3p, mmu-miR-124-3p, mmu-miR-128-3p, mmu-miR-137-3p, mmu-miR-142a-3p, mmu-miR-149-5p, mmu-miR-15a-5p, mmu-miR-17-5p, mmu-miR-196a-5p, mmu-miR-219a-5p, mmu-miR-223-3p, mmu-miR-24-3p, mmu-miR-301b-3p, mmu-miR-30e-5p, mmu-miR-340-5p, mmu-miR-34b-5p, mmu-miR-362-5p, mmu-miR-425-5p, mmu-miR-433-3p, mmu-miR-541-5p, mmu-miR-758-3p, mmu-miR-7b-5p, mmu-miR-9-5p,
mmu-miR-96-5p
